# Opsins

Organism: Homo sapiens
Source: Harmonizome dataset Reactome Pathways 2024
Set type: pathway
Association: protein-pathway associations from curated pathways
Measurement: association by literature curation

Genes (9):
OPN1MW, OPN1LW, RHO, RGR, OPN5, OPN4, RRH, OPN1SW, OPN3

Link: https://reactome.org/PathwayBrowser/#/R-HSA-419771
